Puccinia recondita f. sp. triseti: curated Gene Ontology annotations
Source: UniProt-GOA
Evidence codes: IDA direct assay

urate oxidase activity (molecular function, GO:0004846)
- P82858 (Uricase): enables, IDA PMID:11910495

purine nucleobase metabolic process (biological process, GO:0006144)
- P82858: involved in, IDA PMID:11910495
